Organism: Caenorhabditis elegans
Source: Alliance of Genome Resources curated wild-type expression

Genes expressed here (14):
- F53H8.3 (Major facilitator superfamily (MFS) profile domain-containing protein): (Nematoda Life Stage, in situ reporter) PMID:11997343
- clec-42 (Deleted in malignant brain tumors 1 protein-like): (larva Ce, in situ reporter) PMID:33793670
- mir-240 (ncRNA): (Nematoda Life Stage, in situ reporter) PMID:23141108
- clec-43 (CUB domain-containing protein): (Nematoda Life Stage, in situ reporter) PMID:33793670
- clec-4 (C-type LECtin): (L4 larva Ce, in situ reporter) PMID:33793670; (adult Ce, in situ reporter) PMID:33793670
- srh-2 (G protein-coupled receptor;Serpentine Receptor, class H): (Nematoda Life Stage, immunohistochemistry) PMID:7781887
- cpr-1 (Gut-specific cysteine proteinase): (Nematoda Life Stage, in situ reporter) PMID:9761670
- nhr-178 (Nuclear Hormone Receptor family): (Nematoda Life Stage, in situ reporter) PMID:20461074
- rpl-5 (Large ribosomal subunit protein uL18): (Nematoda Life Stage, in situ reporter) PMID:11997343
- nhr-79 (Nuclear hormone receptor family member nhr-79;Nuclear receptor domain-containing protein): (Nematoda Life Stage, in situ reporter) PMID:11997343
- elt-2 (Transcription factor elt-2): (Nematoda Life Stage, immunohistochemistry) PMID:9659934; (Nematoda Life Stage, in situ reporter) PMID:9659934
- K04F10.2 (Protein KATNIP homolog): (Nematoda Life Stage, in situ reporter) PMID:26714646
- mir-786 (ncRNA): (Nematoda Life Stage, in situ reporter) PMID:23141108
- gly-14 (Alpha-1,3-mannosyl-glycoprotein 2-beta-N-acetylglucosaminyltransferase): (Nematoda Life Stage, in situ reporter) PMID:9867843

Structure: int1DR
Intestinal cell
Identifier: WBbt:0004356
Parent terms: is a intestinal cell
